B cell receptor signaling
Homo sapiens, INOH, ConsensusPathDB

Genes (134):
- IGKV1D-12 (immunoglobulin kappa variable 1D-12)
- PSMA1 (proteasome 20S subunit alpha 1)
- IGLV3-19 (immunoglobulin lambda variable 3-19)
- PSMB2 (proteasome 20S subunit beta 2)
- PSMD5 (proteasome 26S subunit, non-ATPase 5)
- MAP2K1 (mitogen-activated protein kinase kinase 1)
- NFKB1 (nuclear factor kappa B subunit 1)
- KRAS (KRas proto-oncogene, GTPase)
- IGKV2-30 (immunoglobulin kappa variable 2-30)
- IGKV2-40 (immunoglobulin kappa variable 2-40)
- PSMB10 (proteasome 20S subunit beta 10)
- IGHV3-13 (immunoglobulin heavy variable 3-13)
- PSMD3 (proteasome 26S subunit, non-ATPase 3)
- PSMA3 (proteasome 20S subunit alpha 3)
- IGKC (immunoglobulin kappa constant)
- IGKV1-5 (immunoglobulin kappa variable 1-5)
- PSMB6 (proteasome 20S subunit beta 6)
- IGHV3-23 (immunoglobulin heavy variable 3-23)
- UBE2V1 (ubiquitin conjugating enzyme E2 V1)
- RAF1 (Raf-1 proto-oncogene, serine/threonine kinase)
- IGHV3-30 (immunoglobulin heavy variable 3-30)
- IGLV1-44 (immunoglobulin lambda variable 1-44)
- NFKBIA (NFKB inhibitor alpha)
- GRB2 (growth factor receptor bound protein 2)
- IGKV2D-28 (immunoglobulin kappa variable 2D-28)
- MAPK3 (mitogen-activated protein kinase 3)
- IGKV1-33 (immunoglobulin kappa variable 1-33)
- PIK3CA (phosphatidylinositol-4,5-bisphosphate 3-kinase catalytic subunit alpha)
- PSMA2 (proteasome 20S subunit alpha 2)
- PRKCB (protein kinase C beta)
- IGHD (immunoglobulin heavy constant delta)
- CHUK (component of inhibitor of nuclear factor kappa B kinase complex)
- IGHV1-69 (immunoglobulin heavy variable 1-69)
- PLCG2 (phospholipase C gamma 2)
- PSMB5 (proteasome 20S subunit beta 5)
- ITPR3 (inositol 1,4,5-trisphosphate receptor type 3)
- PSMD12 (proteasome 26S subunit, non-ATPase 12)
- PSMC3 (proteasome 26S subunit, ATPase 3)
- IGHM (immunoglobulin heavy constant mu)
- PSMC2 (proteasome 26S subunit, ATPase 2)
- PSMA4 (proteasome 20S subunit alpha 4)
- PSMD13 (proteasome 26S subunit, non-ATPase 13)
- BRAF (B-Raf proto-oncogene, serine/threonine kinase)
- IGKV1-39 (immunoglobulin kappa variable 1-39)
- PSMA5 (proteasome 20S subunit alpha 5)
- PSMD9 (proteasome 26S subunit, non-ATPase 9)
- IGLV1-51 (immunoglobulin lambda variable 1-51)
- PIK3R1 (phosphoinositide-3-kinase regulatory subunit 1)
- MAP2K2 (mitogen-activated protein kinase kinase 2)
- PIK3CD (phosphatidylinositol-4,5-bisphosphate 3-kinase catalytic subunit delta)
- SRC (SRC proto-oncogene, non-receptor tyrosine kinase)
- IGKV5-2 (immunoglobulin kappa variable 5-2)
- IGLV3-27 (immunoglobulin lambda variable 3-27)
- PIK3CB (phosphatidylinositol-4,5-bisphosphate 3-kinase catalytic subunit beta)
- IGKV1D-39 (immunoglobulin kappa variable 1D-39)
- IGLV3-1 (immunoglobulin lambda variable 3-1)
- RELA (RELA proto-oncogene, NF-kB subunit)
- PSMC4 (proteasome 26S subunit, ATPase 4)
- PSMB8 (proteasome 20S subunit beta 8)
- ARAF (A-Raf proto-oncogene, serine/threonine kinase)
- PEDS1-UBE2V1 (PEDS1-UBE2V1 readthrough)
- PSMD2 (proteasome 26S subunit ubiquitin receptor, non-ATPase 2)
- IGLV3-21 (immunoglobulin lambda variable 3-21)
- PSMB9 (proteasome 20S subunit beta 9)
- ITPR1 (inositol 1,4,5-trisphosphate receptor type 1)
- IGKV3-15 (immunoglobulin kappa variable 3-15)
- CD79A (CD79a molecule)
- PSMB3 (proteasome 20S subunit beta 3)
- CARD11 (caspase recruitment domain family member 11)
- IGLV2-11 (immunoglobulin lambda variable 2-11)
- PSMC5 (proteasome 26S subunit, ATPase 5)
- PSMD8 (proteasome 26S subunit, non-ATPase 8)
- IGKV2D-40 (immunoglobulin kappa variable 2D-40)
- IGKV3-20 (immunoglobulin kappa variable 3-20)
- NFKBIB (NFKB inhibitor beta)
- NFKBIE (NFKB inhibitor epsilon)
- LCK (LCK proto-oncogene, Src family tyrosine kinase)
- IGLV2-8 (immunoglobulin lambda variable 2-8)
- IGLV3-25 (immunoglobulin lambda variable 3-25)
- BLNK (B cell linker)
- IGKV1D-33 (immunoglobulin kappa variable 1D-33)
- IGLV2-23 (immunoglobulin lambda variable 2-23)
- IGKV3-11 (immunoglobulin kappa variable 3-11)
- PSMA6 (proteasome 20S subunit alpha 6)
- HRAS (HRas proto-oncogene, GTPase)
- PSMD1 (proteasome 26S subunit, non-ATPase 1)
- IGLV2-14 (immunoglobulin lambda variable 2-14)
- PSMC1 (proteasome 26S subunit, ATPase 1)
- IGHV3-7 (immunoglobulin heavy variable 3-7)
- IGKV1D-16 (immunoglobulin kappa variable 1D-16)
- MALT1 (MALT1 paracaspase)
- VAV1 (vav guanine nucleotide exchange factor 1)
- FYN (FYN proto-oncogene, Src family tyrosine kinase)
- BCL10 (BCL10 immune signaling adaptor)
- PSMB4 (proteasome 20S subunit beta 4)
- IGKV1-17 (immunoglobulin kappa variable 1-17)
- SOS2 (SOS Ras/Rho guanine nucleotide exchange factor 2)
- IGLV1-47 (immunoglobulin lambda variable 1-47)
- PSMD6 (proteasome 26S subunit, non-ATPase 6)
- IGLV7-43 (immunoglobulin lambda variable 7-43)
- PSMA7 (proteasome 20S subunit alpha 7)
- PSMD11 (proteasome 26S subunit, non-ATPase 11)
- IGHV3-48 (immunoglobulin heavy variable 3-48)
- IGLC1 (immunoglobulin lambda constant 1)
- IGLV6-57 (immunoglobulin lambda variable 6-57)
- IGHV2-5 (immunoglobulin heavy variable 2-5)
- IGHV4-39 (immunoglobulin heavy variable 4-39)
- UBE2N (ubiquitin conjugating enzyme E2 N)
- MAPK1 (mitogen-activated protein kinase 1)
- IGHV2-70 (immunoglobulin heavy variable 2-70)
- DAPP1 (dual adaptor of phosphotyrosine and 3-phosphoinositides 1)
- PSMD10 (proteasome 26S subunit, non-ATPase 10)
- IGKV3D-11 (immunoglobulin kappa variable 3D-11)
- TAB1 (TGF-beta activated kinase 1 (MAP3K7) binding protein 1)
- PSMB7 (proteasome 20S subunit beta 7)
- IGKV1-16 (immunoglobulin kappa variable 1-16)
- CD79B (CD79b molecule)
- SYK (spleen associated tyrosine kinase)
- PSMB1 (proteasome 20S subunit beta 1)
- PSMD4 (proteasome 26S subunit ubiquitin receptor, non-ATPase 4)
- NRAS (NRAS proto-oncogene, GTPase)
- TAB3 (TGF-beta activated kinase 1 (MAP3K7) binding protein 3)
- IKBKG (inhibitor of nuclear factor kappa B kinase regulatory subunit gamma)
- TAB2 (TGF-beta activated kinase 1 (MAP3K7) binding protein 2)
- PEDS1 (plasmanylethanolamine desaturase 1)
- SOS1 (SOS Ras/Rac guanine nucleotide exchange factor 1)
- IKBKB (inhibitor of nuclear factor kappa B kinase subunit beta)
- IGLV1-40 (immunoglobulin lambda variable 1-40)
- TRAF6 (TNF receptor associated factor 6)
- PSMD7 (proteasome 26S subunit, non-ATPase 7)
- PIK3R2 (phosphoinositide-3-kinase regulatory subunit 2)
- IGKV4-1 (immunoglobulin kappa variable 4-1)
- CD19 (CD19 molecule)
- MAP3K7 (mitogen-activated protein kinase kinase kinase 7)
